# EBP2

Organism: Saccharomyces cerevisiae
Source: YeastEnrichr library PPI Hubs BioGRID 2018
Set type: interaction partners of the named gene

Genes (115):
BCK1, BDF1, BFR1, BRE5, BRX1, CBF5, CCR4, CDC24, CDC28, CGR1, CIC1, CRM1, DBP10, DBP2, DBP9, DHH1, DRS1, DSN1, EBP2, ELA1, ERB1, ERP3, FPR3, FPR4, GIS2,
HAS1, HHT1, HHT2, HOB2, HRK1, HSP104, HTA1, HTA2, KIN3, LOC1, LSG1, MAK11, MAK21, MAK5, MMS22, MPS3, MUM2, MYO1, NAF1, NFI1, NHP2, NOC2, NOC3, NOC4, NOG1,
NOP12, NOP13, NOP15, NOP16, NOP4, NOP53, NOP58, NOP7, NSA1, NSA2, NUG1, OAF1, ORC1, PDP3, PRP43, PUF3, PWP1, RGA2, RIX1, RLP7, RPA135, RPC82, RPF2, RPL16A, RPL25,
RPL34A, RPL34B, RPL36A, RPL36B, RPL8A, RPS24B, RRP1, RRP12, RRP14, RRP36, RRP5, RRS1, RTG3, SBP1, SGV1, SIR4, SMY1, SPB1, SPB4, SSA1, SSF1, SSF2, STB2, STE50, STP22,
TAF1, THP3, TMA16, TOM1, TSC11, TYE7, UBP3, ULP2, ULS1, URB1, UTP22, VAM6, WSS1, YBL028C, YTM1
